Organism: Mus musculus
Source: Gene Ontology annotations
Aspect: molecular function
Evidence codes: IEA electronic annotation; ISO sequence orthology

Genes annotated directly (1):
- Zbtb4 (zinc finger and BTB domain containing 4): enables, IEA; ISO

GO term: methyl-CpNpG binding
Binding to a methylated cytosine/unspecified/guanine trinucleotide.
Identifier: GO:0010428
Parent terms: is a nucleotide binding
